Colon_Scian08_31genes_p53DownRegulatedp73UpRegulated
Homo sapiens, GeneSigDB

Table S2a Genes down-regulated by WT p53 and up-regulated by p73 beta.

Tissue: Colon
Study organism: Human
Platform: affy_HG-U95Av2
Source paper: PMID 17982488, TableS2a1

Genes (31):
ACTN1, ARF6, ATF3, ATP2B4, BAIAP2, BASP1, BHLHE40, BTG1, CELF1, DDX17, DNAJB6, EIF1, ETF1, GNB1, HBD, HNRNPA3, IFNGR2, KLF9, MAEA, MORF4L2, MT1B, NFKB2, PLS3, PREP, RELA,
RELB, SLC7A5, TNK2, TRAF1, TRIOBP, YWHAQ
